maturation of SSU-rRNA from tricistronic rRNA transcript (SSU-rRNA, 5.8S rRNA, LSU-rRNA)
Canis lupus familiaris, Gene Ontology annotations

Any process involved in the maturation of a precursor Small SubUnit (SSU) ribosomal RNA (rRNA) molecule into a mature SSU-rRNA molecule from the pre-rRNA molecule originally produced as a tricistronic rRNA transcript that contains the Small Subunit (SSU) rRNA, 5.8S rRNA, and the Large Subunit (LSU) in that order from 5' to 3' along the primary transcript.

Identifier: GO:0000462
Parent terms: is a maturation of SSU-rRNA
Child terms with annotated genes: endonucleolytic cleavage in ITS1 to separate SSU-rRNA from 5.8S rRNA and LSU-rRNA from tricistronic rRNA transcript (SSU-rRNA, 5.8S rRNA, LSU-rRNA) (16); endonucleolytic cleavage to generate mature 3'-end of SSU-rRNA from (SSU-rRNA, 5.8S rRNA, LSU-rRNA) (4); endonucleolytic cleavage to generate mature 5'-end of SSU-rRNA from (SSU-rRNA, 5.8S rRNA, LSU-rRNA) (8); endonucleolytic cleavage in 5'-ETS of tricistronic rRNA transcript (SSU-rRNA, 5.8S rRNA, LSU-rRNA) (7)
Aspect: biological process
Evidence codes: IBA biological aspect of ancestor; IEA electronic annotation

Genes annotated directly (4):
- PWP2 (PWP2 small subunit processome component): involved in, IEA
- SLX9 (SLX9 ribosome biogenesis factor): involved in, IEA
- UTP4 (UTP4 small subunit processome component): involved in, IEA; IBA
- UTP6 (UTP6 small subunit processome component): involved in, IEA

Genes annotated directly: involved in, IBA; IEA (12):
- BMS1 (BMS1 ribosome biogenesis factor)
- DCAF13 (DDB1 and CUL4 associated factor 13)
- DHX37 (DEAH-box helicase 37)
- HEATR1 (HEAT repeat containing 1)
- LOC610048 (pre-rRNA-processing protein TSR1 homolog)
- NGDN (neuroguidin)
- NOL10 (nucleolar protein 10)
- RPS16 (ribosomal protein S16)
- UTP25 (UTP25 small subunit processome component)
- UTP3 (UTP3 small subunit processome component)
- WDR43 (WD repeat domain 43)
- WDR46 (WD repeat domain 46)

Genes annotated directly: involved in, IBA (9):
- RPS13 (ribosomal protein S13)
- LOC119867648 (rRNA-processing protein FCF1 homolog)
- FCF1 (FCF1 rRNA-processing protein)
- A0A8I3Q8V1
- AATF (apoptosis antagonizing transcription factor)
- A0A8I3MSN1
- UTP23 (UTP23 small subunit processome component)
- A0A8I3S4W9
- A0A8I3PC64

Further genes annotated to more specific terms (16):
- A0A8I3P6U7
- ABT1 (activator of basal transcription 1)
- KRI1 (KRI1 homolog)
- LOC100856611 (40S ribosomal protein S21-like)
- LOC119866623 (40S ribosomal protein S21-like)
- NOC4L (nucleolar complex associated 4 homolog)
- NOP9 (NOP9 nucleolar protein)
- PDCD11 (programmed cell death 11)
- POP1 (POP1 homolog, ribonuclease P/MRP subunit)
- RCL1 (RNA terminal phosphate cyclase like 1)
- RPP40 (ribonuclease P/MRP subunit p40)
- RPS21 (ribosomal protein S21)
- RRP9 (ribosomal RNA processing 9, U3 small nucleolar RNA binding protein)
- RRS1 (ribosome biogenesis regulator 1 homolog)
- TBL3 (transducin beta like 3)
- UTP20 (UTP20 small subunit processome component)
